TBX2 (T-box transcription factor 2)
Homo sapiens, ChEA3 tissue library, circulatory

Content: genes co-expressed with the factor in samples of this tissue

Co-expressed genes (300):
WNT5A, IGFBP5, CYGB, EFS, MRGPRF, COL5A3, IRS1, VASN, ADAMTS1, NID2, CLMP, LOXL3, HGF, FMN2, CDK15, F10, NOTCH3, TMEM200A, FGF5, SLC4A4, COL6A1, TCF21, SNTB1, ECM1, MYLK,
SCUBE3, PTGER1, CCBE1, CD248, STAMBPL1, PDGFRB, PTGES, COL6A2, SNAI2, SMIM3, COL6A3, TWIST2, LAYN, PCDHGA12, LZTS1, WNT16, MXRA8, TRPC4, SPRED2, CACNA2D1, DGKI, HS3ST3A1, ITGA7, PCDHGC3, EPS8,
ACOT12, ADAMTS2, NEFM, CYTH3, SFRP1, MAP1A, RARG, PCOLCE, GPC1, PRCD, SGPP1, MOXD1, SEMA7A, DBH, FAT1, PRKCA, HSPA12A, FZD7, RSPO2, CHPF, SARDH, B3GNT9, HAS2, LRP1, CDX1,
VSIR, ATP10A, GGT7, COL1A2, KLF17P2, SDC2, MGAM, ANGPT1, SEMA3B, ALPL, SPRED1, OSR2, NLRP10, LMO7, PGM5P4, PLAT, HAS1, PDGFRA, OSMR, PRRX1, LGALS3BP, SOCS5, LOX, QSOX1, SMIM10L2B,
KRT34, EBF2, HBD, COL1A1, DOK1, HR, THY1, TPBG, CHST3, MEIS3, CPED1, KCNQ5, ASPH, CCDC8, HSPB6, MRC2, ADAMTS15, COL12A1, TIMP1, IQSEC3, EPG5, TSKU, BDKRB2, IGFBP4, SPON2,
TMEM131, EHD3, NFASC, SCN9A, OLFM2, BAG2, TTC7A, SHISAL1, CORO2B, NPTX1, LAMA1, C14orf132, COXFA4L2, KNDC1, SERPINF1, ATP2B4, B4GALT4, ADAM33, MASP1, SOWAHC, TRPC3, KCNMA1, TNFRSF19, PRKG1, CH17-472G23.1,
RNF112, MFGE8, HLCS, THBS2, SEMA3A, SEC16B, DAAM2, ENDOD1, RHBDD1, HCG22, PCDHGC5, AHRR, ARHGEF40, RSPO1, UNC13A, FARP1, PDE5A, ADAMTS8, MBOAT2, ZHX3, AVPI1, GALNT5, RGMB, GSTM5, NIPAL3,
EMILIN1, CLEC11A, PRSS12, SERPINI1, TBX3, KY, CAMK1G, TRPA1, PLPP3, NT5C1B, TUSC3, HBE1, TLN2, MRAS, FAM162B, CSPG4, CXCL12, FBN1, PCYOX1, COL3A1, SLC1A1, SLC24A3, EDNRA, KREMEN1, PRRX2,
KDELR3, ELANE, SLC2A10, CD44, MYO1B, MPRIP, TMEM119, FAM20C, M1AP, ACOX2, PKD2, CACNA1H, GREM1, SARM1, KANK2, PCOLCE2, ANTXR2, OPCML, CXXC5, SMPDL3A, SLC2A13, C11orf24, EHBP1, TEAD1, KCNG2,
SERTAD2, MDGA1, ADAMTS14, ALDH3B1, CREB3L1, SLITRK6, TMEM190, LOXL4, ITGBL1, KDM1B, NTM, SMIM43, OR7E47P, SLC38A4, DTX4, SH3KBP1, CERCAM, CALY, THNSL2, NEO1, TNFRSF11B, NKX6-1, NBPF3, LARP6, BEND6,
SST, IGFBP6, RECK, ZNF334, KCNK2, VGLL3, TIMP3, RASL11A, WNT5B, ZNF558, TMT1B, HBBP1, FCRLA, DENND2A, EXT1, FAM167A, SGCZ, SH2D4A, RIPOR3, RP11-2G1.2, FOXL1, NOTCH2, CCDC89, ICAM5, PPP3CB,
SLC13A2, KRTAP1-5, COPZ2, DIPK1A, KIRREL1, ANO4, SMIM10, MAB21L1, AKT2, FTLP16, EGFR, AC104389.2, PTPN13, DOK5, YAP1, NGF, SLC51B, PIANP, RAB3B, GLIS1, OXTR, TRIM10, DCN, TXNDC15, TRBV7-9
